Set: CFPAC1
Species: Homo sapiens
Database: Harmonizome dataset Achilles Cell Line Gene Essentiality Profiles
Description: This line was derived from a pancreatic duct adenocarcinoma (liver metastasis) from a patient with cystic fibrosis. (BRENDA Tissue and Enzyme Source Ontology, BTO_0004738)
Set type: cell line
Association: gene-cell line associations by sensitivity of cell line to gene knockdown
Measurement: relative cell proliferation

Increased fitness (309):
GIT2, HK2, R3HDM2, DPRX, CASP5, TRIML1, ABCA7, DDX60, RGS18, DCT, EFEMP1, AOX1, APEX1, GPR155, FOXA1, CDC37, OR2G3, ATP2C1, WDR11, ERBIN, GTSE1, GNA14, HCFC2, IFNK, HLA-DMB,
KLF5, ZNF79, DOP1A, TRIM49, HIC1, BRWD1, NECAB2, HSPA9, SRM, ARSB, ITPKA, SLC19A2, ARHGAP20, CCNDBP1, IL21, OR2AK2, OR2J2, LILRA4, CETP, ZMYND11, BRI3, IRF8, ADGRG5, CYP1A2, AKT2,
GH2, KCTD10, IRF1, RNF40, LEFTY1, SCN1B, LUZP4, CLCA1, GIMAP4, GTF2A1L, CCNC, MRM3, CTSC, EOMES, ECEL1, AIRE, YPEL2, CTSA, IFNA5, ALX4, TPCN2, RANBP9, H2AC17, PPIL1, ONECUT1,
RASA1, PAWR, TMEM94, PLA2G6, SIRT5, RHOA, ADAMTSL4, H3-5, USP17L4, NRF1, ARHGAP17, NTSR2, IL6R, SLK, ATP12A, SEC23B, MMP15, NANP, ARL1, TRAT1, GDPD5, MS4A2, CSE1L, BRPF3, MECP2,
HTT, CDC14C, CPM, IFNA14, DNAH5, ALG13, GSDME, FBXO9, RGS16, GPSM1, RASGRP3, ZNF43, OLFML2B, GRIN2A, PARP14, OR2T4, ZNF32, RAB19, ZP3, OTUD7A, ABCC5, USP7, MGAT4C, OR12D3, MYBPH,
MSMO1, BIRC2, ROCK2, POLA2, DBNL, RICTOR, SSB, PNPLA5, A2ML1, SON, RRAGA, ZNF729, PCSK1, SNAPC2, IDH2, ABHD16B, CIRSR, PSMD3, NIN, BMP8A, TDRD9, HS3ST3B1, PROC, HAL, STX12,
PTPRM, CWC15, KRT28, DCHS1, AHCY, ARPC1B, EVPL, COTL1, HLA-DRB6, TRIM60, TUBG1, CCL8, ZNF623, IL26, HAS1, SPCS2, PPM1D, HTR1E, TAF8, HPGDS, MON1B, SPINK6, ZNF579, DDX19B, RPAP1,
FBXW11, ZNF275, NME3, SPNS1, IFNA7, CPT1B, NDUFV2, SULF1, CDK19, EFCAB11, TXNDC5, ZFX, CBFA2T3, GAMT, SLC29A3, ACSL6, ARNT, PLCB3, DPP7, CYP2A13, KLRC2, MYH9, ZNF347, STON1-GTF2A1L, IRGC,
KHSRP, USP17L1, H2BC3, LDHB, C8A, PDILT, ZNRF2, ZNF227, OR3A1, LEFTY2, H1-8, IFNA8, SHPRH, PTH2R, PRPSAP2, MYO18A, ANPEP, ZNF680, PAX4, MAFF, CDH3, GPR119, BST2, RBM17, SNTB2,
PRDM1, GCM1, RRM2, ACAT1, PLPP4, MFNG, RAB6B, KDM4C, GRHL2, PLPPR2, METTL14, ARL3, BIRC8, ZNF449, POLR2H, DSCAML1, CCND3, DFFA, LRRFIP2, CDKN1C, GLT8D1, MPPE1, LOC100506859, HOXC8, ALDH8A1,
PRG2, SLC22A12, AWAT2, SLC39A10, ANK1, NLRP3, ZNF689, ALDH2, AFF1, RSAD1, AP3B1, DRD2, VSX2, LIN52, CLNK, HAND2, MYOC, LSM6, ASL, COX6B2, BCL7A, TNFAIP8, TAOK1, TLR6, SRI,
ARG2, BARHL1, LMO7, IDI1, HERC1, OR2H1, SLAMF1, IKBKG, HLA-DRB4, MNAT1, TMEM9, THADA, HNRNPA2B1, BCS1L, TGFA, RNF17, PAN3, ZNF473, NR1I2, C11orf24, ELF1, ARPC1A, TNPO2, ATP6V0E2, RRN3,
RAC3, YEATS4, NAAA, USP17L3, DUS3L, BPNT2, RAPGEF4, POLD1, KCNJ10

Decreased fitness (237):
ERCC8, GJA9-MYCBP, ZBTB25, TTF2, TEAD3, ONECUT2, PABPC1, DHRS4, SRPK1, ACOX1, EIF2AK3, DCLK3, CIB2, NELL1, CASP7, ZNF8, MAP2K4, H2AC11, TMEFF2, OR8A1, BRSK2, ZNF468, IL16, PRF1, CD163,
ESM1, BRF2, CAPSL, RNF152, SREBF1, PRICKLE4, CCND2, BPGM, CRKL, TMPO, CACNG2, ZNF621, KIR3DL3, IGBP1, SLC2A5, TXNRD1, PTBP1, RAB40B, IFI16, PHKB, CRMP1, HECTD2, MAP3K15, ABCC3, GAL3ST4,
HNF1B, TAS1R1, GLUL, DHFR, AKR1A1, LYAR, NR3C2, ZNF22, CLDN18, TCF20, CAPN7, DCLRE1C, RYBP, ZC3H13, DLAT, RPS11, GREB1, MAPK9, KIF17, AHCYL1, L3MBTL1, FLT1, SCN5A, CAPN5, ZNF41,
LZIC, ZNF432, MOGAT1, INKA2, PAPOLA, ZNF684, NACA2, LOC441528, KYNU, NF1, LOC442028, FERMT1, ZNF701, CNGA2, NINJ1, NHERF2, HMGCS2, KIR2DS1, GDF10, SSBP4, CTSE, GUCY2F, IL17RC, NDUFB10, CDK9,
TP53, KAT6A, PDHA1, CX3CR1, SERPING1, GGTLC1, SAE1, ABCD3, UIMC1, CLK1, DBN1, USPL1, TSC22D2, KRAS, AVIL, OXCT2, RBBP7, CYB561, NQO1, PHLPP2, CCNL1, AMD1, PSMA1, SLC30A1, CASR,
CYLD, SLC12A8, DOCK5, HMGN2, ASNS, TGFBR1, C14orf39, HPR, PIN1, CD58, COL8A1, PRKX, SLC25A18, RPS6KA3, ITGA2B, CLCNKB, GCKR, CRYBB2, PRKD1, PLCB2, SMS, TRPM6, AK2, H2AC13, TAMALIN,
RHPN2, COX7A1, DIO2, KIR3DS1, SIRT2, NACA, COX11, TRAF1, PDGFRA, C17orf75, ZNF714, TMEM209, SULT4A1, PTPN7, TUBA1A, ANGPT2, ABCB9, KCNJ6, KDM3B, FDPS, TICAM2, PDF, AIFM1, P2RX2, SLC26A3,
EDF1, AKR1E2, CKS2, ZNF611, ALDH9A1, PIK3R5, DMTF1, KIR2DS2, PREB, PTGER2, CD1C, ANKRD29, LOXL4, IMPDH2, CRY1, ZNF362, SLC13A3, CKM, MCHR2, ASMTL, EPHA4, RPS15, HOXD13, KATNB1, LOC100508408,
COX8A, SMG6, RDH10, DERA, ACACA, NPRL2, H2AC4, NDST1, ADAM12, PAF1, UBE2D1, SLC27A5, PTGER3, ICAM5, GSK3A, NACA4P, TNFSF13B, C1RL, CNKSR2, VPS37A, WNK1, ADAMTS9, SMU1, PMVK, ELAVL1,
CHST14, CTSD, LIG1, SMARCA4, FDX1, RPL23A, EPC1, RHOQ, GPR132, ARG1, AAK1, TGFB2
